GO term: regulation of membrane depolarization
Species: Danio rerio
Database: Gene Ontology annotations
Description: Any process that modulates the rate, frequency or extent of membrane depolarization. Membrane depolarization is the process in which membrane potential changes in the depolarizing direction from the resting potential, usually from negative to positive.
Identifier: GO:0003254
Parent terms: is a regulation of membrane potential; is a regulation of cellular process
Regulates: regulates membrane depolarization
Child terms with annotated genes: regulation of mitochondrial depolarization (1); regulation of membrane depolarization during action potential (1); positive regulation of membrane depolarization (1)
Aspect: biological process
Evidence codes: IBA biological aspect of ancestor

Genes annotated directly: involved in, IBA (4):
- hcn2b (hyperpolarization activated cyclic nucleotide gated potassium and sodium channel 2b)
- hcn4l (hyperpolarization activated cyclic nucleotide-gated potassium channel 4l)
- hcn4 (hyperpolarization activated cyclic nucleotide gated potassium channel 4)
- hcn3 (hyperpolarization activated cyclic nucleotide gated potassium channel 3)

Further genes annotated to more specific terms (2):
mllt11, rangrf
